Combined oxidative phosphorylation defect type 29
Homo sapiens, Orphanet rare diseases and associated genes

A rare mitochondrial oxidative phosphorylation disorder characterized by microcephaly, global developmental delay, spastic-dystonic movement disorder, intractable seizures, optic atrophy, autonomic dysfunction, and peripheral neuropathy. Serum lactate is increased, and muscle biopsy shows decreased activity of mitochondrial respiratory complexes I and III. Brain imaging reveals progressive cerebellar atrophy and delayed myelination.

Identifier: ORPHA:478029
Parent terms: is a Mitochondrial disorder due to a defect in mitochondrial protein synthesis; is a Neurometabolic disease; is a Genetic neurodegenerative disease; is a Rare neurodegenerative disease

Associated genes (1):
- TXN2 (thioredoxin 2): disease-causing germline mutation(s) (loss of function), PMID:26626369
